Bardet-Biedl syndrome 20
Xenopus tropicalis, Alliance of Genome Resources disease annotations

A Bardet-Biedl syndrome that is characterized by rod-cone dystrophy, postaxial polydactyly, truncal obesity, renal anomalies, and learning disability, as well as hypogonadism in males and genital abnormalities in females and that has material basis in homozygous mutation in the IFT172 gene on chromosome 2p23.

Identifier: DOID:0081009
Synonyms: BBS20
Parent terms: is a Bardet-Biedl syndrome
Evidence codes: IEA electronic annotation

Associated genes (1):
- ift172 (intraflagellar transport 172): implicated via orthology, IEA based on IFT172 (Hsa)
